# Heroin Metabolism Pathway

Organism: Mus musculus
Source: PathWhiz, Enrichment Map gene sets
Note: members projected from human orthologs

Genes (4):
Ces1d Bche Ces2h Oprm1

Identifier: PW000599
